# ZNF532 (zinc finger protein 532)

Organism: Homo sapiens
Source: ChEA3 tissue library, breast
Content: genes co-expressed with the factor in samples of this tissue

Co-expressed genes (300):
ERC1, PRICKLE1, MTAP, RASAL2, FNDC3B, RNF217, SH3PXD2A, VANGL2, SH3PXD2B, PHACTR4, HGSNAT, SIRPA, PLEKHG1, ARID1B, DZIP1, KANK1, PNMA8A, YEATS2, ZNF264, APP, SETBP1, DENND2B, TXNDC15, CALD1, ARHGAP21,
KIRREL1, ZNF426, TCF4, MFAP5, GPNMB, ZNF677, ZNF454, HEPH, NAV1, HERC2P9, ATP2B4, MOB3B, MAML2, DNAAF9, NEK9, PCDHGB7, DSC2, JAG1, RASSF9, ZNF518B, WWTR1, HOOK3, LPP, EOGT, CXADR,
FMNL2, HHIPL1, ZNF343, ADGRL2, KIAA1217, NFIX, CCDC88A, PPFIBP1, CHST3, SOX9, ATP6V0A1, SGCE, TUT4, CBLB, SFT2D2, RBFOX2, KANK4, HIVEP1, KDSR, RNF152, TCF12, ARHGEF10, FAM135A, WDFY2, COL16A1,
ZNF558, TCF7L2, PTPRZ1, MACF1, GPR161, KANSL1, TFCP2, FKBP9, ZNF521, EVC2, MRC2, TMEM98, KIAA1755, AUTS2, PTPN14, CTTNBP2NL, MPDZ, GFOD3P, MAP4, VLDLR, KIAA1671, RBMS2, ZNF605, C1RL, FAM86B3P,
PLEKHG4B, RASSF6, NRG1, CNKSR3, ANTXR1, PKD2, EDNRA, EVC, DSC3, VGLL4, GLIS3, BMP1, CACNA1C, PALLD, RBMS1, ARPIN, FN1, FAT1, PLXDC1, CD180, GTF2IP20, GLT8D2, SHROOM4, DST, LAMB1,
BANF2, AAK1, OSBPL1A, LPAR3, SEMA5A, CNTN1, SLC38A7, COL12A1, NXN, LPAR6, PHLDB1, MALT1, PGLYRP4, NRP2, HYCC1, MPZL1, CDH11, ZNF667, ZNF608, CACHD1, PTK7, TTC22, HS3ST6, RUNX1, PDE6C,
CTD-2206N4.4, PCDHGC3, SNAPC3, GNAI1, ARL10, RYR1, RP11-15J10.8, KLF12, GARRE1, DOCK7, RLBP1, FHOD3, ZNF662, GLI3, FAP, CWH43, PGA3, ENTPD4, RGMA, IL1RAP, DKK3, BNC2, SLC33A1, FAM90A17, ZNF655,
DUOX1, ABLIM1, PAM, MCC, CYP27C1, AGO3, IRF2BP2, PPP2R3A, ZNF528, UTRN, EYA3, AC012362.3, PIGZ, PHLPP1, TSHZ3, FXYD6, RADIL, LRRN1, CCDC8, FSTL1, EP300, ADTRP, SMO, GANC, NAALADL1,
ETV6, TUBB2B, PGA4, LRP6, LAMC1, MBD1, LPCAT2, LIX1L, ZFP36L1, ATRN, P3H1, OR2L3, MICAL3, ATP10D, RGP1, TAS2R5, TRBV22-1, MLIP, WNK1, WDR7, SULT4A1, LRIG3, PLEKHM1, PHYHIP, SZT2,
RBP1, NF1, FAT2, FRY, ZNF154, FNTA, CEP104, RP11-462H3.2, FBXO31, GFY, IL17RD, SKI, CLK4, PLOD1, GNAL, HDAC4, ANKH, PBRM1, OR10A2, CYP4F24P, CSPG4P5, OR52P2P, RPL29P30, SEMA5B, MXRA5,
RP11-335E14.1, MXRA7, ZNF549, SIGLEC18P, GJB3, TIMM21, WASF2, RP11-241I20.1, RP13-34L8.7, RP11-451O13.1, RP11-260N14.1, PCNAP1, RP11-810P12.1, CEACAMP11, RP11-467J12.2, GXYLT2, AC114755.4, LMAN1L, ATP2C1, RP11-350G8.4, DNM1P49, MTCO3P41, GAL3ST4, CNTNAP3B, RP11-645C24.4,
DDX18P6, MARK2P13, CTC-431G16.3, RP11-435I10.6, DSG2, IFNNP, AC009500.2, ZNF570, OR7E1P, ENAH, TCF7L1, CREB5, LHFPL2, AC138647.1, HLA-DPA3, RP13-75G22.1, RP11-431K24.2, OR9I2P, STAT3, OR7E15P, CTD-2197M16.1, OR4F1P, KCNQ2, KCTD1, HTR1D
